Organism: Canis lupus familiaris
Source: Gene Ontology annotations
Aspect: molecular function
Evidence codes: IEA electronic annotation

Genes annotated directly (1):
- ALOX5AP: enables, IEA

GO term: arachidonate binding
Binding to arachidonic acid, a straight chain fatty acid with 20 carbon atoms and four double bonds per molecule. Arachidonic acid is the all-Z-(5,8,11,14)-isomer.
Identifier: GO:0050544
Synonyms: arachidonic acid binding
Parent terms: is a icosanoid binding; is a icosatetraenoic acid binding
